positive regulation of extrinsic apoptotic signaling pathway via death domain receptors
Macaca mulatta, Gene Ontology annotations

Any process that activates or increases the frequency, rate or extent of extrinsic apoptotic signaling pathway via death domain receptors.

Identifier: GO:1902043
Synonyms: up regulation of extrinsic apoptotic signaling pathway via death domain receptors; up-regulation of extrinsic apoptotic signaling pathway via death domain receptors; upregulation of extrinsic apoptotic signaling pathway via death domain receptors
Parent terms: is a regulation of extrinsic apoptotic signaling pathway via death domain receptors; is a positive regulation of extrinsic apoptotic signaling pathway
Regulates: positively regulates extrinsic apoptotic signaling pathway via death domain receptors
Child terms with annotated genes: positive regulation of TRAIL-activated apoptotic signaling pathway (1)
Aspect: biological process
Evidence codes: IEA electronic annotation

Genes annotated directly (2):
- SFRP1 (secreted frizzled related protein 1): involved in, IEA
- THBS1 (thrombospondin 1): involved in, IEA

Further genes annotated to more specific terms (1):
ATF3
